Organism: Homo sapiens
Source: miEAA, NPInter mature

microRNAs (1):
hsa-miR-106a-3p

microRNA set: RP11-191L9.4
